Gene set: Amino acid transport complex
Species: Homo sapiens
Database: Enrichr library Jensen COMPARTMENTS
Set type: proteins located in a subcellular compartment
Resource: http://compartments.jensenlab.org/

Genes (68):
A8K854, AANAT, ACE2, ARHGEF12, BPI, CAVIN2, CCL20, CLTRN, CRY1, DAND5, GCG, GGT1, GGT2P, GREM2, HIVEP3, INS, KLB, MTOR, NAA15, NAT1, NBL1, NDUFA11, NEDD4L, OCRL, POU5F2,
PRB1, RAP1GAP, RARG, RPTOR, SLC15A1, SLC17A1, SLC1A1, SLC1A4, SLC1A5, SLC1A6, SLC25A3, SLC27A1, SLC36A1, SLC36A2, SLC36A3, SLC38A1, SLC38A2, SLC38A9, SLC3A1, SLC3A2, SLC43A2, SLC6A12, SLC6A18, SLC6A19, SLC6A20,
SLC6A6, SLC7A11, SLC7A2, SLC7A5, SLC7A6, SLC7A7, SLC7A8, SLC7A9, SNAPIN, TAT, TGM3, TLCD3A, TNFRSF17, TNFSF13B, TXNDC9, XK, XYLT2, ZNF644
